TXNIP
Homo sapiens, Enrichr library BioPlex 2017

Set type: proteins that physically interact with the named protein or belong to its complex
Resource: http://bioplex.hms.harvard.edu/

Genes (15):
- CRY2 (cryptochrome circadian regulator 2)
- DCAF16 (DDB1 and CUL4 associated factor 16)
- FAM91A1 (family with sequence similarity 91 member A1)
- GATAD2B (GATA zinc finger domain containing 2B)
- IL12RB1 (interleukin 12 receptor subunit beta 1)
- KBTBD6 (kelch repeat and BTB domain containing 6)
- KBTBD7 (kelch repeat and BTB domain containing 7)
- MBD3 (methyl-CpG binding domain protein 3)
- MTA1 (metastasis associated 1)
- MYCBP2 (MYC binding protein 2)
- PER1 (period circadian regulator 1)
- RAD18 (RAD18 E3 ubiquitin protein ligase)
- TXN (thioredoxin)
- TXN2 (thioredoxin 2)
- WWP1 (WW domain containing E3 ubiquitin protein ligase 1)
